Organism: Bos taurus
Source: Gene Ontology annotations
Aspect: molecular function
Evidence codes: IEA electronic annotation; ISS sequence or structural similarity

Genes annotated directly (1):
- SLC2A3 (solute carrier family 2 member 3): enables, IEA; ISS

Genes annotated directly: enables, IEA (8):
G6PD, GCK, HK1, HK2, HK3, HKDC1, LOC538810, SLC2A8

GO term: D-glucose binding
Binding to D-enantiomers of glucose.
Identifier: GO:0005536
Parent terms: is a monosaccharide binding
